Set: Alemtuzumab
Species: Homo sapiens
Database: Harmonizome dataset DrugBank Drug Targets
Link: http://www.drugbank.ca/drugs/DB00087
Set type: drug
Association: protein-drug associations by manual literature curation
Measurement: association by literature curation

Genes (11):
- C1QA (complement C1q A chain)
- C1QB (complement C1q B chain)
- C1QC (complement C1q C chain)
- C1R (complement C1r)
- CD52 (CD52 molecule)
- FCGR1A (Fc gamma receptor Ia)
- FCGR2A (Fc gamma receptor IIa)
- FCGR2B (Fc gamma receptor IIb)
- FCGR2C (Fc gamma receptor IIc (gene/pseudogene))
- FCGR3A (Fc gamma receptor IIIa)
- FCGR3B (Fc gamma receptor IIIb)
